# potassium channel activity (GO:0005267)

Organism: Caenorhabditis elegans
Source: WormEnrichr library GO Molecular Function 2018
Set type: genes annotated to a Gene Ontology molecular function

Genes (65):
- twk-33 (Potassium channel domain-containing protein)
- kqt-2 (Ion transport domain-containing protein)
- kvs-4 (BTB domain-containing protein;putative voltage-gated potassium channel subunit kvs-4)
- twk-39 (Potassium channel domain-containing protein)
- twk-4 (Potassium channel domain-containing protein)
- kvs-3 (BTB domain-containing protein)
- twk-1 (Potassium channel domain-containing protein)
- shw-1 (BTB domain-containing protein)
- slo-2 (RCK N-terminal domain-containing protein)
- twk-8 (Potassium channel domain-containing protein)
- kqt-1 (Potassium voltage-gated channel subfamily KQT member 5)
- shk-1 (Potassium voltage-gated channel protein shk-1)
- unc-103 (Cyclic nucleotide-binding domain-containing protein;Potassium voltage-gated channel unc-103)
- twk-32 (Fibronectin type-III domain-containing protein)
- unc-58 (Potassium channel domain-containing protein;Uncoordinated protein 58)
- twk-25 (Potassium channel domain-containing protein)
- twk-18 (TWiK family of potassium channels protein 18)
- twk-14 (Potassium channel domain-containing protein)
- twk-42 (Potassium channel domain-containing protein)
- twk-48 (Potassium channel domain-containing protein)
- sup-9 (Two pore potassium channel protein sup-9)
- twk-37 (Potassium channel domain-containing protein)
- twk-9 (Potassium channel domain-containing protein;TWiK family of potassium channels protein 9)
- twk-49 (Potassium channel domain-containing protein)
- twk-24 (Potassium channel domain-containing protein)
- twk-10 (Potassium channel domain-containing protein)
- twk-7 (TWiK family of potassium channels protein 7)
- twk-47 (Potassium channel domain-containing protein)
- twk-35 (Potassium channel domain-containing protein)
- twk-17 (Potassium channel domain-containing protein)
- twk-34 (Potassium channel domain-containing protein)
- twk-23 (Potassium channel domain-containing protein)
- kqt-3 (Potassium voltage-gated channel subfamily KQT member 1)
- twk-28 (Potassium channel domain-containing protein)
- twk-31 (Potassium channel domain-containing protein)
- twk-13 (Potassium channel domain-containing protein)
- slo-1 (BK channel;Calcium-activated potassium channel slo-1)
- twk-40 (Potassium channel domain-containing protein)
- kvs-1 (BTB domain-containing protein)
- shl-1 (BTB domain-containing protein)
- shw-3 (BTB domain-containing protein)
- twk-3 (Potassium channel domain-containing protein)
- twk-20 (Two pore potassium channel protein sup-9)
- kvs-5 (BTB domain-containing protein)
- B0310.1 (uncharacterized protein)
- twk-44 (Potassium channel domain-containing protein)
- twk-26 (Potassium channel domain-containing protein)
- twk-29 (Potassium channel domain-containing protein)
- twk-21 (Potassium channel domain-containing protein)
- twk-2 (Potassium channel domain-containing protein)
- twk-5 (Potassium channel domain-containing protein)
- twk-30 (Fibronectin type-III domain-containing protein)
- twk-12 (TWiK family of potassium channels protein 12)
- twk-16 (Potassium channel domain-containing protein)
- twk-22 (Potassium channel domain-containing protein)
- twk-36 (Potassium channel domain-containing protein)
- exp-2 (BTB domain-containing protein)
- kvs-2 (BTB domain-containing protein)
- twk-43 (Potassium channel domain-containing protein)
- twk-11 (Potassium channel domain-containing protein)
- egl-23 (Potassium channel domain-containing protein)
- twk-46 (Two pore potassium channel protein sup-9)
- egl-2 (Potassium voltage-gated channel protein eag)
- egl-36 (Potassium voltage-gated channel protein egl-36)
- twk-45 (Potassium channel domain-containing protein)
